Organism: Homo sapiens
Source: Harmonizome dataset Pathway Commons Protein-Protein Interactions
Set type: interacting protein
Association: protein-protein associations from low-throughput or high-throughput protein-protein interaction data
Measurement: association by data aggregation

Genes (75):
- A1BG (alpha-1-B glycoprotein)
- A2M (alpha-2-macroglobulin)
- AHSG (alpha 2-HS glycoprotein)
- ALB (albumin)
- AMBP (alpha-1-microglobulin/bikunin precursor)
- APCS (amyloid P component, serum)
- APOA1 (apolipoprotein A1)
- APOA2 (apolipoprotein A2)
- APOA4 (apolipoprotein A4)
- APOC1 (apolipoprotein C1)
- APOC2 (apolipoprotein C2)
- APOC3 (apolipoprotein C3)
- APOE (apolipoprotein E)
- APOM (apolipoprotein M)
- ASPM (assembly factor for spindle microtubules)
- ATP5F1C (ATP synthase F1 subunit gamma)
- C1R (complement C1r)
- C1S (complement C1s)
- C3 (complement C3)
- C4A (complement C4A (Chido/Rodgers blood group))
- C4BPA (complement component 4 binding protein alpha)
- C4BPB (complement component 4 binding protein beta)
- C6 (complement C6)
- C9 (complement C9)
- CD5L (CD5 molecule like)
- CFB (complement factor B)
- CFH (complement factor H)
- CLU (clusterin)
- COL6A6 (collagen type VI alpha 6 chain)
- CP (ceruloplasmin)
- DNA2 (DNA replication helicase/nuclease 2)
- DUOX1 (dual oxidase 1)
- EGFR (epidermal growth factor receptor)
- EPYC (epiphycan)
- F2 (coagulation factor II, thrombin)
- FCER1A (Fc epsilon receptor Ia)
- FGA (fibrinogen alpha chain)
- FGB (fibrinogen beta chain)
- FGG (fibrinogen gamma chain)
- FN1 (fibronectin 1)
- GC (GC vitamin D binding protein)
- GCC2 (GRIP and coiled-coil domain containing 2)
- HP (haptoglobin)
- HPR (haptoglobin-related protein)
- HRG (histidine rich glycoprotein)
- IGFALS (insulin like growth factor binding protein acid labile subunit)
- IGHG2 (immunoglobulin heavy constant gamma 2 (G2m marker))
- IGLC2 (immunoglobulin lambda constant 2)
- IGLL5 (immunoglobulin lambda like polypeptide 5)
- ITIH1 (inter-alpha-trypsin inhibitor heavy chain 1)
- ITIH4 (inter-alpha-trypsin inhibitor heavy chain 4)
- KIAA0753 (KIAA0753)
- KIRREL1 (kirre like nephrin family adhesion molecule 1)
- KLC1 (kinesin light chain 1)
- KNG1 (kininogen 1)
- LBP (lipopolysaccharide binding protein)
- LUM (lumican)
- OPTN (optineurin)
- ORM2 (orosomucoid 2)
- PLG (plasminogen)
- PON1 (paraoxonase 1)
- PON3 (paraoxonase 3)
- PROS1 (protein S)
- SAA2 (serum amyloid A2)
- SAA4 (serum amyloid A4, constitutive)
- SERPINA1 (serpin family A member 1)
- SERPIND1 (serpin family D member 1)
- SHBG (sex hormone binding globulin)
- SPINT2 (serine peptidase inhibitor, Kunitz type 2)
- SPTLC2 (serine palmitoyltransferase long chain base subunit 2)
- TRIM33 (tripartite motif containing 33)
- TTR (transthyretin)
- UBC (ubiquitin C)
- UBE2L3 (ubiquitin conjugating enzyme E2 L3)
- VTN (vitronectin)

Gene set: ITIH2
inter-alpha-trypsin inhibitor heavy chain 2. The inter-alpha-trypsin inhibitors (ITI) are a family of structurally related plasma serine protease inhibitors involved in extracellular matrix stabilization and in prevention of tumor metastasis. The ITI family contains multiple proteins made up of a light chain (see MIM 176870) and a variable number of heavy chains (Salier et al., 1987 [PubMed 2446322]; Himmelfarb et al., 2004 [PubMed 14744536]).[supplied by OMIM, Nov 2009] (NCBI Entrez Gene Database, 3698)
Link: http://www.ncbi.nlm.nih.gov/gene/3698
